hypertrophic cardiomyopathy 12
Homo sapiens, GenCC gene-disease validity submissions

Identifier: MONDO:0012804

Genes (1):
- CSRP3 (cysteine and glycine rich protein 3): moderate (autosomal dominant, Ambry Genetics); strong (autosomal dominant, Labcorp Genetics (formerly Invitae)) PMID:12642359 PMID:14567970; definitive (autosomal dominant, G2P) PMID:12642359 PMID:15781201; definitive (autosomal recessive, G2P) PMID:12642359 PMID:15781201
